Relations of Homo sapiens BLTP2 in curated interaction databases, through Pathway Commons

BLTP2 interacts with ACTB (BioGRID) [PMID 33961781, 35271311]; BAG2 (BioGRID) [PMID 33961781]; BAG5 (BioGRID) [PMID 33961781]; BORCS8 (BioGRID) [PMID 33961781]; CIB2 (BioGRID) [PMID 33961781]; COMMD5 (BioGRID) [PMID 33961781]; DHDH (BioGRID) [PMID 33961781]; DNAJB2 (BioGRID) [PMID 33961781]; DNAJB8 (BioGRID) [PMID 33961781]; DNAJC7 (IntAct/BioGRID) [PMID 26496610, 28514442, 33961781]; DOCK5 (IntAct/BioGRID) [PMID 28514442, 33961781]; ENTR1 (BioGRID) [PMID 29395067]; HERC2P9 (BioGRID) [PMID 33961781]; HSPA8 (BioGRID) [PMID 33961781]; HSPB8 (BioGRID) [PMID 33961781]; KRT2 (BioGRID) [PMID 33961781]; MAP2K2 (BioGRID) [PMID 33961781]; MLF1 (BioGRID) [PMID 33961781]; PLEKHA4 (BioGRID) [PMID 31091453]; PSMC4 (IntAct/BioGRID) [PMID 28514442, 33961781]; PUDP (BioGRID) [PMID 33961781]; RAB5A (IntAct/BioGRID) [PMID 31980649]; REL (BioGRID) [PMID 25416956]; RIGI (BioGRID) [PMID 32513696]; RNF126 (IntAct/BioGRID) [PMID 26186194, 28514442, 33961781].
BLTP2 interacts with SLX4IP (BioGRID) [PMID 31495888]; SOHLH1 (BioGRID) [PMID 33961781]; STUB1 (BioGRID) [PMID 33961781]; TEX28 (IntAct/BioGRID) [PMID 28514442, 33961781]; TEX28P1 (IntAct/BioGRID) [PMID 28514442, 33961781]; TEX28P2 (IntAct/BioGRID) [PMID 28514442, 33961781]; TOP3B (BioGRID) [PMID 35748872]; TRIM25 (BioGRID) [PMID 29117863]; TRIM67 (BioGRID) [PMID 36215168]; UBQLN2 (BioGRID) [PMID 33277362]; UPP1 (BioGRID) [PMID 33961781]; VIRMA (BioGRID) [PMID 29507755].